Organism: Homo sapiens
Source: Harmonizome dataset GeneRIF Biological Term Annotations
Set type: biological term
Association: gene-biological term associations from literature-supported statements describing functions of genes
Measurement: association by literature curation

Genes (22):
- AMH (anti-Mullerian hormone)
- EPO (erythropoietin)
- FOXP3 (forkhead box P3)
- FSHR (follicle stimulating hormone receptor)
- GULP1 (GULP PTB domain containing engulfment adaptor 1)
- HLA-DQB1 (major histocompatibility complex, class II, DQ beta 1)
- IFNG (interferon gamma)
- IL10 (interleukin 10)
- IL13 (interleukin 13)
- IL1B (interleukin 1 beta)
- IL23A (interleukin 23 subunit alpha)
- IL5 (interleukin 5)
- LHCGR (luteinizing hormone/choriogonadotropin receptor)
- NASP (nuclear autoantigenic sperm protein)
- NPM2 (nucleophosmin/nucleoplasmin 2)
- NPM3 (nucleophosmin/nucleoplasmin 3)
- PKD1 (polycystin 1, transient receptor potential channel interacting)
- RAE1 (ribonucleic acid export 1)
- RPS6KA3 (ribosomal protein S6 kinase A3)
- SAR1A (secretion associated Ras related GTPase 1A)
- SOD3 (superoxide dismutase 3)
- SPACA3 (sperm acrosome associated 3)

Gene list: egg
The hard-shelled reproductive body produced by a bird and especially by the common domestic chicken; also: its contents used as food. (BRENDA Tissue and Enzyme Source Ontology, BTO_0000369)
